GO term: tricuspid valve development
Species: Homo sapiens
Database: Gene Ontology annotations
Description: The progression of the tricuspid valve over time, from its formation to the mature structure.
Identifier: GO:0003175
Parent terms: is a atrioventricular valve development
Child terms with annotated genes: tricuspid valve morphogenesis (6)
Aspect: biological process
Evidence codes: IEA electronic annotation; ISS sequence or structural similarity

Genes annotated directly (1):
- TBX20 (T-box transcription factor 20): involved in, ISS; IEA

Further genes annotated to more specific terms (6):
- HEY2 (hes related family bHLH transcription factor with YRPW motif 2)
- TGFBR2 (transforming growth factor beta receptor 2)
- BMPR2 (bone morphogenetic protein receptor type 2)
- ZFPM1 (zinc finger protein, FOG family member 1)
- ADAMTS19 (ADAM metallopeptidase with thrombospondin type 1 motif 19)
- BMPR1A (bone morphogenetic protein receptor type 1A)
